# respiratory

Organism: Homo sapiens
Source: Harmonizome dataset GeneRIF Biological Term Annotations
Set type: biological term
Association: gene-biological term associations from literature-supported statements describing functions of genes
Measurement: association by literature curation

Genes (445):
A2M, AARS1, ABCA3, ACE, ACE2, ACTA1, ACTN3, ADA, ADAM8, ADIPOQ, ADM, ADRB2, ADSL, AGER, AGT, AGTR1, AKR1C3, AKT1, ALOX12, ALOX15, ALPL, ANO1, ANXA4, ATP5F1A, ATP5MC1,
ATPAF2, AXIN1, BAX, BCL2, BCL2L1, BCS1L, BDNF, BIRC5, BLOC1S1, BOLA3, BPIFA1, BPIFB1, C4A, CAMK1D, CAMP, CANX, CASP3, CASP8, CAV1, CBR4, CCL17, CCL18, CCL2, CCL5, CCR2,
CCR3, CCR5, CCR7, CD14, CD163, CD200, CD209, CD34, CD40LG, CD55, CD58, CD59, CDH5, CDKN1A, CEACAM5, CEP290, CFAP221, CFTR, CISD1, CLC, CLEC4M, CNKSR3, COA7, COLQ, COQ4,
COQ8B, CRP, CS, CST3, CTNNB1, CX3CL1, CXADR, CXCL10, CXCL8, CYGB, CYP1A1, CYP2A13, CYP2A6, CYP2B6, CYP2C19, CYP2D6, CYP2E1, CYP2F1, CYP2J2, CYP2S1, CYSLTR2, DAG1, DBX1, DDR1, DEFA1,
DEFA3, DEFB1, DEFB4A, DGKB, DGUOK, DLST, DMBT1, DMPK, DNAH5, DNM1L, DPP4, DSG2, DUOX1, DUOX2, EGF, EGFR, EIF2A, EIF2AK2, ERBB2, ERN1, ESM1, F2R, F2RL1, F2RL3, F3,
FAS, FASLG, FCER1A, FCN2, FH, FKRP, FLT1, FMR1, FOSL1, FOXA2, FOXM1, FOXO3, FPR1, FST, FURIN, GABPA, GABPB1, GCLC, GFM2, GH1, GHRL, GOT1, GPT, GSTCD, GSTM1,
GSTP1, GSTT1, GTF2H4, GZMA, GZMB, HABP2, HCRT, HIF1A, HLA-B, HLA-DRB1, HMGB1, HMGCR, HMMR, HMOX1, HNF1B, HSD11B2, HSD17B8, HSPA4, HTR2A, HTR4, HVCN1, ICAM1, IFI27, IFI6, IFIH1,
IFNA1, IFNB1, IFNG, IFNL1, IKBKE, IL10, IL11, IL13, IL15, IL17A, IL17C, IL17RA, IL18, IL19, IL1A, IL1B, IL1RN, IL2, IL20, IL27, IL4, IL4R, IL5, IL5RA, IL6,
IL6R, IL7R, IL9, INHBA, INS, ITGA4, ITGA5, ITGAM, ITGB1, ITGB2, JUN, KCNN4, KCNRG, KIFC1, KIR2DS1, KIR3DS1, KLF6, KLRK1, KRAS, KRT14, KRT18, LARS2, LBP, LCN2, LDHA,
LEPR, LHX4, LPO, LRP1, LTA, LY96, MAFB, MAG, MAPK1, MAPK14, MAPK8, MAPKAPK2, MAVS, MBL2, MC3R, MCL1, MECP2, MEF2A, MEGF10, MFN2, MICA, MIF, MIR221, MIR30B, MIRLET7B,
MMP10, MMP2, MMP25, MMP9, MPV17, MRPL3, MRS2, MT-ND3, MT-ND5, MT-TL1, MTFMT, MTG1, MTG2, MTOR, MUC1, MUC5AC, MUC5B, MUCL3, MVP, MX1, MYC, MYH10, MYLK, NAIP, NAMPT,
NCF1, NCF2, NCF4, NDN, NDUFB6, NDUFS1, NDUFS4, NFKB1, NFKB2, NFKBIA, NFU1, NGB, NGF, NIFK, NKX2-1, NLRP2, NLRP3, NOS1, NOS2, NOS3, NOX1, NOX5, NPPB, NPSR1, NQO1,
NR0B2, NRF1, NRG1, NRP1, NTF3, NTRK1, NUBPL, NUCLEOLIN, OAS1, OGT, OPRD1, OPRM1, P2RY1, PDCD1, PHB1, PHB2, PHOX2B, PI3, PI4KB, PIN1, PLA2G2A, PLA2G2D, PLA2G4C, PLA2G5, PLAU,
PLD1, POSTN, PPARG, PPARGC1A, PPIA, PPRC1, PRDX1, PRDX4, PRG2, PRKCA, PRKD1, PROC, PROS1, PROZ, PTGDR2, PTGS2, PTK2B, PTX3, RAC1, RAC2, RAPGEF3, RELA, RIGI, RNASE2, RNASE3,
RPGR, RSAD2, S100A7, S1PR3, SCGB1A1, SCNN1A, SCNN1B, SCNN1G, SCO2, SDHA, SDHB, SDHD, SEPTIN9, SERPINA1, SERPINE1, SFTPA1, SFTPA2, SFTPB, SFTPC, SFTPD, SGCA, SLC15A2, SLC46A1, SLC4A4, SLC6A4,
SLPI, SMAD2, SOCS1, SOD1, SOD2, SP1, SPHK1, SPTBN2, SST, SSTR2, ST14, ST3GAL5, STAT1, STAT2, STAT3, SURF1, SYN1, TACR1, TAFAZZIN, TAP1, TAPBP, TAS2R38, TFAM, TFPI, TGFB1,
THSD4, TK2, TLR2, TLR3, TLR4, TLR6, TLR8, TLR9, TMC6, TMEM70, TMPRSS11D, TMPRSS2, TNC, TNF, TNFRSF10B, TNFRSF10D, TNFRSF13B, TNFRSF6B, TNFSF10, TNNT2, TNS1, TOMM70, TP53, TPO, TPX2,
TRAP1, TREM1, TRIM26, TRPM8, TSFM, TSLP, TTN, TTR, TUFM, UBE2I, UCP2, VAMP3, VDR, VEGFA, VHL, VIP, VPS4A, VSNL1, YME1L1, ZNF205
